Organism: Homo sapiens
Source: ChEA3 tissue library, breast
Content: genes co-expressed with the factor in samples of this tissue

Co-expressed genes (300):
CLNS1A EMSY NARS2 DHX9 MATR3 ALG8 PPP6R3 PRIM1 PRELID3B CAND1 AZIN1 RPE RAB6A GNPNAT1 PDIK1L POLA1 DNA2 TOPBP1 LRPPRC MSH2 ZBTB2 RAD54B TMPO RNF169 ZFP1
PAIP1 ZNF627 ZNF322 PDS5A SOCS4 ZNF410 ANKRD18EP NRAS UBA2 SETD3 HMGN1 LARP4 RBM27 POLD3 MIER3 NBN SIKE1 TOP2B FIGNL1 DCAF13 CRNKL1 ZDHHC20 MSH6 ASNSD1 KANSL2
XRCC5 ZBTB6 SP3 ZNF887P HSPA9 TADA1 CUZD1 ZNF845 EXOC6 VBP1 XPO1 ARPP19 PLEKHF2 XPOT PPAT GINS1 PPP4R2 TBK1 FAM199X IDE NUDT21 EIF5 TATDN1 SNX4 WDHD1
RBAK SENP1 ZNF443 ATF1 TWF1 NOL11 SHLD2 ENOPH1 BAG5 BRI3BP RFC3 ZNF146 NEDD1 GDI2 SELENOI SRSF1 ATMIN ZNF510 PUS7 FANCM RPS3A HSPD1 NUP107 RRN3 HAT1
DHX15 ANKIB1 NIF3L1 BZW1 TRUB1 ZNF12 ALG10 SNX25P1 AP1AR RNF139 CCNT1 DDX20 HLTF FANCI OR7E11P NUP160 RAN OTUD6B OSGIN2 GSKIP FAM20B MMADHC SPOPL NUP54 SLC25A15
RNGTT XRN2 TSN TCEA1 WAPL PARPBP CMTR2 TASP1 BCAS2 GNA13 RP11-564D11.3 HSPA14 SPAST IBTK TAF9B DBF4 ZNF572 ACER3 UBR7 OXR1 STAG1 PAPOLA C10orf88 RPL30 MPHOSPH9
USP38 TFAM PPP1R15B CEP15 GCSHP5 CSDE1 CHUK SMARCA5 DENR CEBPZ NAA50 SUPT16H SKA2 PLK4 RBM12 CENPN HNRNPLL STARD7 TMEM184C EIF2S1 ORC3 CDC23 MAP3K7 CCDC121 DNAAF2
DUXAP8 CUL3 LYSET MAP4K3 MCMBP TAF7 USP37 MTHFD2 COA4 ARL5B TDG FASTKD3 SET PARG CPNE3 CSE1L MRPL19 GLO1 EIF3E C3orf38 ZNF816 RP3-382I10.7 NUDCD1 SLC35A1 POLR3F
ZBTB35 ZNF77 ZBTB26 SMIM15 METTL18 RFWD3 ABCE1 HNRNPC SUV39H2 ANKRD46 TLK2 ZBED8 NUP153 MCM6 EIF4B INTS2 DHX40 CDYL2 BRCA2 CNOT11 RPAP3 FAM91A1 CHCHD3 EPB41L5 BLM
RACGAP1 TTK RPS6KB1 ZBTB41 DDX6 LIN54 NCBP1 COIL PTPN11 NUCKS1 PI4K2B PCNPP1 RAB22A ORC5 ZBTB33 BRIP1 ADNP2 GMPS DARS2 THOC7 WDR43 SCAF8 LMNB1 CPSF3 PSMD12
GTF2A1 SCYL2 PLS1 TRIM37 IKZF5 GPHRB UBE4A MASTL BCLAF1 ZNF184 COP1 SUCO SMG8 ZMYND11 BTF3L4P2 FBXW11 PPP1R3D CYRIB RP11-27I1.4 LRRC1 AGGF1 DPY19L4 PTGES3 AQR DDIAS
STYX PSMD10 ZNF664 IL17D SNX14 ZFP62 INPP4B ERI2 RAB10 HECTD1 MSL3B PMS2 POLE3 RPLP0 TMEM183A SLC25A24 PRMT6 LRRC58 G2E3 XPO4 TMEM106C MAPK6 DPM1 POLR1B KIF11

Transcription factor: THAP12 (THAP domain containing 12)
